# PGM3

Organism: Homo sapiens
Source: miEAA, NPInter mature

microRNAs (56):
- hsa-miR-1258
- hsa-miR-125a-3p
- hsa-miR-1298-5p
- hsa-miR-132-3p
- hsa-miR-138-2-3p
- hsa-miR-142-3p
- hsa-miR-144-3p
- hsa-miR-183-3p
- hsa-miR-186-3p
- hsa-miR-199a-5p
- hsa-miR-199b-5p
- hsa-miR-19b-1-5p
- hsa-miR-20a-3p
- hsa-miR-212-3p
- hsa-miR-216a-3p
- hsa-miR-216b-5p
- hsa-miR-219a-2-3p
- hsa-miR-30a-3p
- hsa-miR-30b-3p
- hsa-miR-30c-1-3p
- hsa-miR-30d-3p
- hsa-miR-30e-3p
- hsa-miR-3123
- hsa-miR-3133
- hsa-miR-3152-3p
- hsa-miR-3182
- hsa-miR-33a-3p
- hsa-miR-33b-3p
- hsa-miR-340-3p
- hsa-miR-409-5p
- hsa-miR-425-5p
- hsa-miR-4255
- hsa-miR-4286
- hsa-miR-4293
- hsa-miR-4295
- hsa-miR-455-3p
- hsa-miR-493-3p
- hsa-miR-518d-3p
- hsa-miR-518e-3p
- hsa-miR-518f-3p
- hsa-miR-519a-3p
- hsa-miR-519b-3p
- hsa-miR-519c-3p
- hsa-miR-520c-3p
- hsa-miR-522-3p
- hsa-miR-523-3p
- hsa-miR-526a-5p
- hsa-miR-548a-3p
- hsa-miR-548e-3p
- hsa-miR-548f-3p
- hsa-miR-548g-3p
- hsa-miR-582-3p
- hsa-miR-587
- hsa-miR-596
- hsa-miR-921
- hsa-miR-944
